Transcription factor: FEV (FEV transcription factor, ETS family member)
Species: Homo sapiens
Database: ChEA3 tissue library, cervix
Content: genes co-expressed with the factor in samples of this tissue

Co-expressed genes (300):
RPL23AP68, MRPL20P1, FGF3, SLC17A2, RP13-650G11.1, MTND3P5, ABCD1P5, HBZ, CYP46A4P, RP11-645C24.6, MOB1AP1, RPSAP57, RP11-486M3.3, OR4F28P, BMPR1AP2, RP11-471G13.5, GULOP, RP11-11A9.1, ASB10, RP11-630H24.4, RPL23AP10, RP11-383G10.1, GHC-602D8.2, C4BPAP2, PTGER4P2,
RP11-1379J22.7, RP11-742D12.1, RP11-216P16.6, RP11-498D10.8, ATP6V1G1P2, RP11-325K19.2, AC026185.1, OR10H4, RP11-26F2.2, FAM166AP10, H2BW1, MOCS1P1, RP11-2G1.2, CBX3P8, PGAM4P2, CTC-260E6.7, CTA-714B7.4, RP11-349A22.2, RP11-358N4.3, RP4-659I19.1, ZDHHC20P1, OPN1MW, TRAJ18, TRBJ2-4, HNRNPA1P18,
CTD-2266L18.1, AC009477.7, RP11-351I21.7, CYP3A51P, PWWP2AP1, GCNT1P4, OR8Q1P, FTLP13, NCOR1P3, IGHV2OR16-5, AC079987.2, EEF1A1P41, BNIP3P19, RP11-158I3.1, RP11-432M8.12, LAMTOR3P1, AF146191.6, TMEM183AP1, ERBB4, RP5-1033K19.2, RP5-961K14.1, RARRES2P6, NOS2P2, SNRPEP3, ST6GALNAC4P1,
TP53TG3F, GLYATL3, MAGEA10, RP11-191H23.1, RP11-366M4.17, SUPT4H1P2, LRRTM1, CHCHD2P9, AC013439.4, AC092013.1, RPL23AP76, PRAMEF7, CTB-14A14.2, TRIM75, RP11-536C10.17, CCDC106, RP11-404K5.1, PAICSP7, RP11-955H22.2, SOX8, OR2H5P, CTD-2089O24.2, MKNK2P1, SOCS5P5, RP11-510P12.1,
OR8A1, DEFB134, RP11-432M8.17, RP11-372E1.7, MLLT10P2, CTC-340A15.1, AC005017.2, GS1-388B5.4, FAM90A7, RP11-113D6.9, RP11-704M14.2, AC010492.4, NF1P5, RP13-644M16.1, SSU72L3, SNRPCP5, RPS4Y2, CYP1D1P, GPC4, ELOCP18, DLGAP3, RP11-57G22.1, CLUHP5, HMGB3P18, RP11-47A17.2,
RP11-165D20.1, CA8, DASS-161H22.6, RP11-272G22.2, CLUHP4, RP11-129H15.1, ENTREP2, CTD-2319I12.9, RAB39B, SCGB3A2, ZNF849P, RP11-72J9.1, LIN28B, BUD31P1, LARP7P4, OR7A3P, OR9G9, RP11-386B1.1, TSPY17P, OTOL1, OR5M8, PNPT1P2, SNX33P1, CLUHP8, AC133551.1,
OR52A4P, ABCB10P3, CBLN1, NALF2, BEND4, CARD18, CCT7P2, TP53TG3GP, RP11-536C10.20, RSL24D1P5, DPRXP6, KAAG1, RP11-133N21.12, NKAIN1P1, RP5-1049N15.2, LRRC53, NMS, MAGEA5P, CTD-3018O17.6, RP11-662I13.1, RGS4, RP11-364B14.3, PIGFP3, RNASEH1P1, TMEM179,
SCAMP5, RP11-843B15.3, CES5AP1, LL22NC03-22A12.9, PDZD4, KRTAP9-8, USP44, CH17-13I23.1, HSPA8P7, RP11-81H14.4, ANKRD1, RP11-809H16.3, GRID2, RP11-261B23.1, CTB-127M13.1, ARF1P1, CH17-164J11.1, DCDC2, HSPA1B, RP11-178C3.8, PROS2P, GAP43, ERHP2, DUX4L19, NF1P8,
MTND6P16, SPMIP2, AC243734.1, LY6G6F, GABRD, RP11-15H7.2, MAGEA4, KIF5A, MAPKAPK5P1, MED15P8, LDHBP3, CAMKV, SYT3, SOX2, OR2L9P, AC007204.3, SKP1P3, TBC1D3P1, SEMA3D, KLHDC8A, NR5A2, HMX1, NLRP4, UBC, NF1P10,
KCNH2, HOXD1, TOX, C16orf96, RPL23AP92, DSCR4, SPTBN4, RP11-41L14.1, RP11-736N17.9, KIF1A, RPS7P6, DRD5P2, DLGAP1, HMGN1P19, UNC93B2, CLUHP10, OR5BR1P, TP53TG3C, NPPB, MMRN1, MRPS36P5, ZSCAN1, TRIM48, ABCC8, PALM3,
PDLIM1P2, RP11-816B4.1, GS1-600G8.4, GATA4, OR2H2, NOX5, UCHL1, SLC8A2, GPC3, KIF5C, KISS1R, ACTG1P22, ATXN3L, RP11-673C5.1, MEIOB, RP11-554D14.2, SPZ1, RP11-597A11.3, PABPC1P6, EIF4BP4, KRTAP12-2, ISYNA1, RP1-63P18.2, ACTBP1, TRGVB,
MSI1, ZNF705D, PTMAP6, PHF21B, RP11-1134I14.4, C2orf69P1, ABHD12B, TAS2R2, SRXN1, CACNG7, RP11-655G22.2, RP11-108N13.1, SPRY1, GLDC, RP11-38G5.3, CH507-236L23.2, CH507-338C24.2, OLIG2, AK6P1, TUBB2B, HMOX1, RP11-1281K21.3, GTSF1, CADM2, RP11-432L12.1
